Organism: Drosophila melanogaster
Source: Gene Ontology annotations
Aspect: biological process
Evidence codes: IBA biological aspect of ancestor; IMP mutant phenotype

Genes annotated directly (3):
- Ccn (Ccn): involved in, IBA
- Bre1 (Bre1): involved in, IMP (occurs in FBbt:00048548) PMID:38655201
- sas (stranded at second): involved in, IBA

Further genes annotated to more specific terms (123):
- Mkrn1 (Makorin 1)
- Vang (Van Gogh)
- ari-1 (ariadne 1)
- CG13001 (uncharacterized protein)
- gcm (glial cells missing)
- mop (myopic)
- bsk (basket)
- Orcokinin (orcokinin)
- mute (muscle wasted)
- dl (dorsal)
- CycA (Cyclin A)
- babo (baboon)
- Dap160 (Dynamin associated protein 160)
- pyr (pyramus)
- grnd (grindelwald)
- slmb (supernumerary limbs)
- Hr51 (Hormone receptor 51)
- IntS8 (Integrator 8)
- chic (chickadee)
- nudC (nudC)
- fz (frizzled)
- shot (short stop)
- hh (hedgehog)
- nerfin-1 (nervous fingers 1)
- kat-60L1 (katanin p60-like 1)
- G9a (G9a)
- mir-124 (mir-124 stem loop)
- ctp (cut up)
- dsh (dishevelled)
- stan (starry night)
- mir-1 (mir-1 stem loop)
- Rab1 (Rab1)
- Myc (Myc)
- bun (bunched)
- bru1 (bruno 1)
- wg (wingless)
- omd (oocyte maintenance defects)
- atl (atlastin)
- spn-F (spn-F)
- N (Notch)
- insv (insensitive)
- yki (yorkie)
- pnt (pointed)
- DAAM (Dishevelled Associated Activator of Morphogenesis)
- Nf-YB (Nuclear factor Y-box B)
- DCTN1-p150 (Dynactin 1, p150 subunit)
- Tm2 (Tropomyosin 2)
- Actbeta (Activin-beta)
- CG6153 (uncharacterized protein)
- Wnt5 (Wnt oncogene analog 5)
- lva (lava lamp)
- E(spl)mgamma-HLH (Enhancer of split mgamma, helix-loop-helix)
- Sap47 (Synapse-associated protein 47kD)
- trol (terribly reduced optic lobes)
- PlexB (Plexin B)
- RIOK1 (RIO kinase 1)
- egr (eiger)
- spas (spastin)
- Elba2 (Early boundary activity 2)
- rl (rolled)
- esg (escargot)
- IntS2 (Integrator 2)
- zld (zelda)
- E(spl)m3-HLH (Enhancer of split m3, helix-loop-helix)
- Elba1 (Early boundary activity 1)
- lz (lozenge)
- EcR (Ecdysone receptor)
- Dhc64C (Dynein heavy chain 64C)
- klu (klumpfuss)
- Ama (Amalgam)
- Sec71 (Secretory 71)
- aPKC (atypical protein kinase C)
- Sox14 (Sox box protein 14)
- dar1 (dendritic arbor reduction 1)
- Ras85D (Ras oncogene at 85D)
- Mlf (Myelodysplasia/myeloid leukemia factor)
- E(spl)mbeta-HLH (Enhancer of split mbeta, helix-loop-helix)
- GM130 (Golgi matrix protein 130 kD)
- Arf1 (ADP ribosylation factor 1)
- Rheb (Ras homolog enriched in brain)
- pk (prickle)
- bam (bag of marbles)
- Cul1 (Cullin 1)
- Mcm10 (Minichromosome maintenance 10)
- dpn (deadpan)
- orion (orion)
- IntS1 (Integrator 1)
- Pdcd4 (Programmed cell death 4)
- Smox (Smad on X)
- Roc1a (Regulator of cullins 1a)
- Sar1 (Secretion-associated Ras-related 1)
- nudE (nudE)
- Lis-1 (Lissencephaly-1)
- Pi3K92E (Phosphatidylinositol 3-kinase 92E)
- mir-ban (bantam)
- erm (earmuff)
- RIOK2 (RIO kinase 2)
- RasGAP1 (Ras GTPase activating protein 1)
- nau (nautilus)
- Sec23 (Secretory 23)
- Mob4 (MOB kinase activator 4)
- Cka (Connector of kinase to AP-1)
- ci (cubitus interruptus)
- CadN (Cadherin-N)
- Hsp83 (Heat shock protein 83)
- otu (ovarian tumor)
- InR (Insulin-like receptor)
- Cdc37 (Cell division cycle 37)
- daw (dawdle)
- spi (spitz)
- Seipin (seipin)
- Rac1 (Rac1)
- Raf (Raf oncogene)
- wgn (wengen)
- pros (prospero)
- oc (ocelliless)
- mir-31a (mir-31a stem loop)
- DnaJ-1 (DnaJ-like-1)
- mbt (mushroom bodies tiny)
- Fmr1 (Fragile X messenger ribonucleoprotein 1)
- mnb (minibrain)
- repo (reversed polarity)
- spict (spichthyin)

GO term: positive regulation of cell differentiation
Any process that activates or increases the frequency, rate or extent of cell differentiation.
Identifier: GO:0045597
Synonyms: up regulation of cell differentiation; up-regulation of cell differentiation; upregulation of cell differentiation
Parent terms: is a regulation of cell differentiation; is a positive regulation of cellular process; is a positive regulation of developmental process
Regulates: positively regulates cell differentiation
Child terms with annotated genes: positive regulation of cell development (87); positive regulation of epithelial cell differentiation (1); positive regulation of fat cell differentiation (1); positive regulation of hemocyte differentiation (7); positive regulation of myeloid cell differentiation (1); positive regulation of myoblast differentiation (1); positive regulation of neuron differentiation (21); positive regulation of muscle cell differentiation (4); positive regulation of cardiocyte differentiation (1); positive regulation of stem cell differentiation (5)
